Organism: Homo sapiens
Source: Harmonizome
Sets of genes/proteins extracted from pathway figures in research publications using optical character recognition, updated for 2024

BHMT, CBS, MTHFR (PMC2966547__F1; Homocysteine metabolic pathways (Pathway Figure Optical Character Recognition, ))
CD36, FYN, PRDX2 (PMC2964976__F8; CD36 participates in a signaling pathway that regulates ROS formation in murine VSMCs (Pathway Figure Optical Character Recognition, ))
APC, CD4, IFNB1, MERTK (PMC11120279__S1; FDT vaccine with the ability to activate systemic immunity for tumor inhibition (Pathway Figure Optical Character Recognition, ))
DEPTOR, EGFR, GAB1, PDK1, PTEN, TRAF6 (PMC3038181__F1; Activation of the PI3K/Akt pathway in cancer (Pathway Figure Optical Character Recognition, ))
FADD, FAS, GSK3B, SRC (PMC2988681__F2; Programming anoikis induction (Pathway Figure Optical Character Recognition, ))
CXCR4, FLT3LG, SOCS2, SOCS3 (PMC2818872__F8; Ras signaling in early B cell development (Pathway Figure Optical Character Recognition, ))
CD44, IL1B, MYD88 (PMC3240717__F9; Pro-inflammatory Cytokine/Chemokine Production and Breast Tumor Invasion (Pathway Figure Optical Character Recognition, ))
HHAT, PTCH1, SHH, SMO (PMC2964899__F1; Schematic representation of the molecular events associated with cellular processing, lipid modification, and secretion of the SHH protein and the autocrine and paracrine actions of mature and secreted SHH protein (Pathway Figure Optical Character Recognition, ))
AXIN1, AXIN2, CTNNB1, PROP1, WNT4 (PMC3133937__F1; Concerted regulation of the WNT-DVL-GSK3B signaling pathway in NAc by chronic social defeat stress (Pathway Figure Optical Character Recognition, ))
BMP2, NELL1, RUNX2, SMAD1, SMAD4, SMAD6 (PMC2959101__F4; Schematic diagram of NELL-1 signaling pathways in osteoblast cells (Pathway Figure Optical Character Recognition, ))
CD28, IL2, MTOR (PMC3058357__F3; GRAIL and Otub1 regulation by the mTOR pathway controls naïve CD4 T cell proliferation (Pathway Figure Optical Character Recognition, ))
FAS, GLA, LOX (PMC2928307__F1; Plastids play a central role in the generation of wounding and herbivory induced signals (Pathway Figure Optical Character Recognition, ))
ATF1, C3, CCKAR, JAK2, RHOA, STAT3 (PMC3064222__F9; Proposed signal transduction pathways in NG following receptor activation with leptin and CCK-8 (Pathway Figure Optical Character Recognition, ))
BAD, MAG, PTEN (PMC2838843__F3; PTEN signaling pathway (Pathway Figure Optical Character Recognition, ))
IGF1, KEAP1, MTOR, PLTP (PMC2826600__F4; Insulin and IGF1 signaling pathway to promote glucose uptake by GluT3 in neurons (shown) or GlutT4 in muscle (not shown) (Pathway Figure Optical Character Recognition, ))
MTOR, ULK1, WIPI1, WIPI2 (PMC3057454__F2; Autophagy in Immunity and Cell-Autonomous Defense Against Intracellular Microbes (Pathway Figure Optical Character Recognition, ))
ATG12, ATG5, EIF2A, TLR7 (PMC2852112__F2; Anti-viral and pro-viral functions of autophagy (Pathway Figure Optical Character Recognition, ))
ATF2, GRB2, SRC (PMC3129395__F4; Molecular model of extranuclear functions of PV in promoting thyroid carcinogenesis via the integrin-FAK-cSrc signaling cascade (Pathway Figure Optical Character Recognition, ))
CD36, CD47, FYN, SRC (PMC2801866__F4; NO/cGMP pathway is a signaling node for pro- and anti-angiogenic signaling (Pathway Figure Optical Character Recognition, ))
CLOCK, CRY2, NPAS2 (PMC10525998__F10; Transcriptomic Analysis of Light-Induced Genes in Nasonia vitripennis: Possible Implications for Circadian Light Entrainment Pathways (Pathway Figure Optical Character Recognition, ))
GC, TYW1, TYW3, TYW5 (PMC2966065__F1; Chemical structure of OHyW in tRNAPhe and its biosynthetic pathway (Pathway Figure Optical Character Recognition, ))
IL4R, IRS1, JAK1, JAK3, TLR4, TRAF6 (PMC2808158__F7; Schematic summary of effect of IL-4 priming on phagocytic and secretory capacities of MΦs (Pathway Figure Optical Character Recognition, ))
BAD, BAX, MDM2, TYRO3 (PMC3012432__F7; Diagram illustrating the PS-Tyro3-Akt cell survival signaling pathways (Pathway Figure Optical Character Recognition, ))
GLP1R, IRS1, PDK1, PDK2, PI3 (PMC2862093__F6; Glucagon-like Peptide-1 Receptor (GLP-1R) is present on human hepatocytes and has a direct role in decreasing hepatic steatosis in vitro by modulating elements of the insulin signaling pathway (Pathway Figure Optical Character Recognition, ))
LPA, PC, RHEB, TSC1, TSC2 (PMC2928642__F8; The PA-mediated activation of mTORC1 signaling (Pathway Figure Optical Character Recognition, ))
FAS, LPL, TG (PMC2827416__F5; Impact of high dietary protein on lipid metabolism in porcine adipose tissue at body weight 60 kg (Pathway Figure Optical Character Recognition, ))
CDK2, PDK1, RHEB, TSC1 (PMC2948329__F2; TSC1/2 integrates multiple signals to control cell growth and proliferation (Pathway Figure Optical Character Recognition, ))
BAX, MDM2, MYC (PMC3073781__F6; Schematic overview of the MDM2 and p53 signalling pathway (Pathway Figure Optical Character Recognition, ))
CAV1, GRB2, IGF1, IGF1R, IRS1, SHE (PMC3096649__F7; IGF1R Signaling in Ewing Sarcoma Is Shaped by Clathrin-/Caveolin-Dependent Endocytosis (Pathway Figure Optical Character Recognition, ))
APC, CD28, FOXP3 (PMC3039708__F3; T cell coinhibition in prostate cancer: new immune evasion pathways and emerging therapeutics (Pathway Figure Optical Character Recognition, ))

Collection: PFOCR Pathway Figure Associations 2024
